# Prominent antitragus

Organism: Homo sapiens
Source: Human Phenotype Ontology gene annotations

Increased anterosuperior prominence of the area between the bottom of the incisura and the inner margin of the antihelix.

Genes with this phenotype in their diseases (6):
- B3GAT3 (beta-1,3-glucuronyltransferase 3): Larsen-like syndrome, B3GAT3 type (OMIM:245600, occasional)
- CHST3 (carbohydrate sulfotransferase 3): Larsen-like syndrome, B3GAT3 type (OMIM:245600, occasional)
- KAT6A (lysine acetyltransferase 6A): autosomal dominant intellectual disability-craniofacial anomalies-cardiac defects syndrome (OMIM:616268, 3/5)
- PGM2L1 (phosphoglucomutase 2 like 1): neurodevelopmental disorder with hypotonia, dysmorphic facies, and skin abnormalities (OMIM:620191, 1/4)
- PIGK (phosphatidylinositol glycan anchor biosynthesis class K): neurodevelopmental disorder with hypotonia and cerebellar atrophy, with or without seizures (OMIM:618879)
- RAB3GAP2 (RAB3 GTPase activating non-catalytic protein subunit 2): Martsolf syndrome 1 (OMIM:212720)

Identifier: HP:0008593
Synonyms: Enlarged antitragus; Hyperplastic antitragus; Hypertrophic antitragus
Parent terms: is a Abnormal antitragus morphology
